AGGUAGA
Homo sapiens, miEAA, miRBase Seed family mature

microRNAs (2):
hsa-miR-3927-3p, hsa-miR-6831-5p
